Organism: Homo sapiens
Source: ChEA3 tissue library, muscle
Content: genes co-expressed with the factor in samples of this tissue

Co-expressed genes (300):
ZIC3 HMX1 RP5-862P8.2 SEPTIN3 BEND4 NKX2-1 HMX2 CDX2 MNX1 UTF1 DLX4 GSTM3P1 RBM11 GFI1 FANCI ZIC5 HOXB9 HOXD10 GLA CALCB DSG2 EEF1G IRS4 HNRNPA1 HOXD13
PTF1A PLAC1 ERO1B LIN28B RAC3 RPS2 EBF4 CARMIL3 FOXA3 SPDYC CDC7 PRSS30P RP6-24A23.6 RPL4 CELSR3 ZIC2 HOXB8 PRDM13 PRSS16 TIMELESS CKMT1B NUP62CL BEX5 BARHL2 PRR35
SCML2 RPS4X CDT1 EXO1 SMC1A CNTNAP2 FOXB1 ARF1 MYT1 FAM89A HOXD11 DMBX1 TFAP2C CDC25A DSC2 TLE3 TOMM20 MAP7D2 CKMT1A JAKMIP1 RNF138 NUP210 TMEM132E CDC45 MAD2L1
FERD3L GFRA3 SPIN4 FANCD2 ZCCHC12 DUSP9 NKX2-8 GLB1L2 GLS2 SFTA3 MCM3 CSNK1E FANCA NR0B1 RFC2 PAX2 RFC5 CENPH LAMC3 NUP205 RHBDL3 RNASEH2A PMAIP1 CHTF18 CDK2
CAMKV LARGE2 NCAPG2 SEPTIN6 EFNA2 NKX2-2 HMGN1 IGDCC3 TBXT BCOR RPS6KA1 SPINK2 THOC3 SMIM45 LBR NUDT10 RDM1 FAM163B POLD1 DHFR RP11-819M15.2 SHISA8 GDI1 CDC6 AGBL5
PABIR2 ARHGAP19 CLPSL2 LIG1 RPL36A SHISAL2B P2RX2 MYBL2 NKX2-4 BLM LTB LMX1B EDARADD NCAPD3 NHLH2 RPL7A DONSON KLRG2 KHDRBS1 CBX2 FANCG NMU RFC3 FOXC1 ASF1B
MMD2 ANKRD34B CNOT6 DTL E2F2 DDX12P RRM2P3 CD19 EVX2 PHGDH SMARCD1 SP6 PHF21B ZWINT SLAIN1 EME1 RHPN1 MCM4 RBBP4 PRR5-ARHGAP8 MCM2 GLO1 RAD54L ETNK2 PARP1
FBL GINS1 CDCA7 DNMT3B TICRR USP1 RPS3A FOXG1 SCML1 TCOF1 HBQ1 TSPAN6 SULT4A1 POM121L2 BCRP6 LIMD2 OLIG2 CDK1 RUMY4 RPL8 RP11-22B23.1 RPSA PDX1 PSIP1 E2F6P4
DLL3 HDAC1 ATP12A GAD1 SNX10 RECQL4 SP9 CITED1 TUBBP5 B4GALT6 CRYGD MIS18A MZT1 RFC4 FBXO5 KIF5C NEMP1 TMEM106C RRP1B FGF20 DDX11 GRID2IP RAD51AP1 ATAD5 EIF2S3
RP11-423H2.1 NUP133 RP11-746P2.3 AGK RPL5 EMID1 BLMH SRP9 PACC1 RP11-599J14.2 CRHR1 UPF3B LRCH2 MSH2 FOXI3 FAM199X SLC7A3 PRC1 VHL SNRPA CBS FEV MCM10 GXYLT1 CDCA5
PHF6 FREM1 RMI2 PKN3 BEX2 JPT2 HAUS6 PYGL TP73 SSRP1 KCNQ2 HEY1 RHOV COCH RPL39 PAICS STAR SMARCC1 AC007919.18 RCC2 BARX2 PASK H2BW1 SLC39A2 HOXA1
IGLON5 E2F1 H1-0 GTPBP3 HACD3 RPS7 TUBB2B RPL18 SOX21 FTLP12 F12 SNRPB RUMY2 PKMYT1 RADX MSH6 MAP7 AP000936.1 CA8 PAX9 PODXL2 USH1G HIC2 PRPS1 CCT4

Transcription factor: NR5A1 (nuclear receptor subfamily 5 group A member 1)
